Organism: Homo sapiens
Source: ENCORI (starBase), predicted sites supported by Argonaute CLIP-seq

Targets (1594):
AAK1, ABAT, ABCA2, ABCA3, ABHD14B, ABHD2, ABI2, ABL1, ABL2, ABLIM1, ABRAXAS2, AC010132.3, AC012213.5, AC048338.1, AC068831.6, AC073610.1, AC118553.2, AC244197.3, ACADSB, ACADVL, ACAP2, ACBD3, ACKR3, ACOX1, ACTN4,
ACTR2, ACTR3, ACVR2B, ADAM19, ADAR, ADAT1, ADCY1, ADGRB3, ADGRL1, ADH5, ADI1, ADIPOR1, ADIPOR2, ADNP, ADPGK, AEBP2, AFF4, AGAP3, AGFG1, AGFG2, AGO1, AGO2, AGPAT3, AJUBA, AK5,
AKIRIN1, AKT2, AL109827.1, AL135905.2, AL157392.5, AL157935.2, AL162417.1, AL445685.3, ALCAM, ALDH3A2, ALG10, ALG10B, ALG8, ALMS1, ALPK3, ALPL, AMD1, AMFR, AMMECR1, AMMECR1L, AMOT, AMOTL1, ANKFY1, ANKRD11, ANKRD17,
ANO6, ANO7, ANTXR2, AP1G1, AP2M1, APAF1, APEH, APLN, APLP2, APOL6, APPBP2, AQP3, AR, AREL1, ARF3, ARF6, ARFGAP2, ARFGEF2, ARHGAP1, ARHGAP11A, ARHGAP33, ARHGAP35, ARHGEF12, ARHGEF17, ARHGEF3,
ARHGEF6, ARHGEF7, ARID3A, ARIH2, ARL1, ARL10, ARL4D, ARL5B, ARL6IP1, ARL6IP5, ARL8A, ARNT, ARRDC4, ASAP1, ASAP2, ASXL1, ASXL2, ATAD5, ATF2, ATG101, ATG16L1, ATMIN, ATP11B, ATP1A1, ATP1A2,
ATP1B1, ATP2A2, ATP2B4, ATP5F1D, ATP6V0A2, ATP6V0E2, ATP6V1B2, ATP6V1H, ATPAF1, ATRN, ATXN1, ATXN7, AUNIP, B4GALT5, B4GAT1, BACE2, BACH1, BAG3, BAG4, BAX, BAZ2A, BBS4, BCAT1, BCL2L1, BCL2L13,
BCL2L2-PABPN1, BCL3, BCL7A, BCL7B, BIRC2, BIRC5, BLCAP, BLOC1S5, BLOC1S5-TXNDC5, BLTP2, BMPR2, BPNT1, BPNT2, BRAF, BRD4, BRWD3, BSDC1, BSG, BST2, BTF3L4, BTG2, BTN2A1, BTN3A2, BTRC, BUB3,
C14orf119, C14orf132, C1orf21, C1QTNF5, C2orf68, C3orf38, C3orf52, C4orf46, C6orf120, C6orf62, C7orf25, CA12, CA5B, CACUL1, CAD, CALM2, CAMK2G, CAMK4, CAMSAP1, CAND1, CANT1, CANX, CAPRIN2, CARNMT1, CASC3,
CASD1, CASP7, CAV2, CBFB, CBL, CBX6, CC2D1A, CCDC117, CCDC120, CCDC14, CCDC186, CCDC43, CCDC71L, CCDC88A, CCDC91, CCL22, CCN4, CCND1, CCPG1, CCSAP, CCT3, CD109, CD46, CD93, CDC25B,
CDC42EP4, CDC42SE1, CDC73, CDCA7, CDCA8, CDH1, CDH11, CDH5, CDK13, CDK14, CDK2AP1, CDK2AP2, CDK6, CDK9, CDKN1A, CDKN2A, CDKN2B, CDON, CDR2L, CDS2, CDV3, CELF1, CELF2, CELSR2, CEMIP2,
CENPA, CENPN, CENPT, CERCAM, CERK, CERS6, CFAP20, CFL2, CGN, CHCHD3, CHD1, CHD4, CHFR, CHIC1, CHKA, CHLSN, CHMP4B, CHMP7, CHRNB2, CHST3, CHTF8, CIAPIN1, CITED2, CKAP2, CKMT1B,
CLASP1, CLCN5, CLDN1, CLDN3, CLEC16A, CLNS1A, CLPTM1L, CLSTN3, CLU, CMBL, CNBP, CNOT1, CNOT2, CNOT6L, CNOT8, CNOT9, CNR1, COA4, COL12A1, COL5A1, COL5A2, COL6A2, COL6A3, COLGALT1, COPB2,
COPE, COPS7A, COPS8, COX10, COX7A2L, COX7C, COXFA4L3, CPEB3, CPNE1, CREB3L2, CREBZF, CRKL, CROT, CRTC2, CS, CSDE1, CSF1, CSNK1A1, CSRNP1, CSRP1, CTBP1, CTDSPL, CTDSPL2, CTIF, CTNNA1,
CUX1, CYB561, CYB561D1, CYB5B, CYC1, CYCS, CYP3A5, CYREN, CYTH3, DAB2, DAG1, DAP, DAP3, DAZAP1, DAZAP2, DCAF10, DCAF12, DCAF15, DCAF7, DCAF8, DCHS1, DCLRE1B, DCP1A, DCUN1D1, DCUN1D4,
DDAH1, DDHD2, DDI2, DDR2, DDX17, DDX21, DDX28, DDX3X, DDX3Y, DDX6, DEDD, DEF8, DEK, DENND11, DENND1A, DENND4B, DERPC, DGCR2, DGCR8, DGKQ, DHCR24, DHX33, DHX37, DIAPH1, DIDO1,
DIPK1B, DIXDC1, DKC1, DLG1, DLX4, DMAC2L, DNAAF10, DNAJB1, DNAJC11, DNAJC30, DNMT1, DOCK5, DOCK9, DPF2, DPH3, DPM2, DPY30, DST, DTD2, DTNBP1, DTX3L, DUS4L-BCAP29, DUSP16, DUSP3, DUSP6,
DYNC1LI2, DYNLL2, E2F7, ECEL1, EDC3, EDEM1, EDEM3, EEF1AKMT3, EEF2K, EEIG1, EEIG2, EFHD2, EFTUD2, EHBP1, EHD2, EHD4, EI24, EIF1AD, EIF1AX, EIF2AK2, EIF3B, EIF4A1, EIF4G1, EIF5A, EIF5AL1,
EIF6, ELAVL1, ELAVL3, ELF3, ELK4, ELL2, ELOVL2, ENAH, ENOPH1, ENTPD4, ENTPD6, ENTREP3, EPHA2, EPHA3, EPHA4, EPS15, EPS8L2, ERBB2, EREG, ERGIC1, ERI2, ERLIN1, ERO1A, ERRFI1, ESAM,
ESF1, ESPL1, ESR1, ESS2, ETNK1, ETV5, EVC, EXTL3, F2R, FADS1, FADS2, FAF2, FAM117B, FAM124B, FAM168A, FAM168B, FAM171A1, FAM171B, FAM174B, FAM219A, FAM219B, FAM32A, FAM53C, FANCF, FAR1,
FASN, FAT1, FBLN2, FBXL12, FBXL18, FBXO21, FBXO28, FBXO31, FBXO32, FBXO46, FBXO7, FBXW11, FDFT1, FEM1B, FGFRL1, FHL1, FIGNL2, FKBP14, FKBP5, FKBP9, FKRP, FKTN, FLII, FLT4, FN1,
FNBP1, FOSL2, FOXC1, FOXK1, FOXK2, FOXP1, FOXP2, FOXRED1, FRMD4A, FRS2, FSTL1, FUS, FUT1, FUT4, FXR1, FZD1, FZD4, FZR1, G3BP1, G3BP2, GABARAPL2, GABRE, GAK, GALNT1, GALNT10,
GALNT6, GANAB, GART, GATA2, GATA3, GCC1, GCLC, GCNT2, GDF11, GDI2, GFAP, GGA2, GHITM, GINS2, GINS4, GIT1, GJA1, GJC1, GLIPR2, GLMP, GLUL, GLYR1, GMNN, GNA13, GNAI2,
GNAI3, GNAS, GNB2, GNB4, GNB5, GNL3L, GNPNAT1, GOLGA2, GOLGA3, GOLT1B, GOSR1, GOSR2, GOT2, GPAM, GPC1, GPC4, GPCPD1, GPR107, GPR157, GPRC5A, GPSM2, GPX8, GRAMD2B, GRIA2, GRIPAP1,
GSE1, GSK3B, GTF3C1, GTF3C4, GTPBP3, GTPBP4, GUCD1, GUK1, GXYLT1, GYS1, H1-0, H2AX, H2AZ2, H3-3B, H6PD, HACD2, HACE1, HBEGF, HCFC1, HDAC7, HDGF, HEATR6, HELZ, HGSNAT, HIF1AN,
HIPK1, HIPK2, HIPK3, HMG20A, HMGA1, HMGB3, HMGCL, HMGCR, HMGCS1, HMOX1, HNRNPA0, HNRNPA3, HNRNPDL, HNRNPF, HNRNPK, HNRNPU, HNRNPUL1, HOXA5, HOXB13, HOXB7, HOXD10, HS2ST1, HSP90AA1, HSPA13, HSPA9,
HYCC1, HYCC2, IBTK, ICMT, IDE, IDS, IER5, IFFO1, IFNAR1, IFNLR1, IFT43, IGF1R, IGF2BP2, IGFBP5, IKBKB, IL18R1, IL1R1, IL24, IL6ST, ILF2, ILF3, ILRUN, ING5, INIP, INO80,
INPP5K, INSR, INTS14, IPMK, IPO5, IPO7, IPO8, IPO9, IPPK, IQGAP3, IRF4, IRGQ, IRS1, IRS2, IRS4, ITCH, ITGA10, ITGA11, ITGA2, ITGA3, ITGA4, ITGA5, ITPKB, ITPRIPL2, JAGN1,
JPH4, JPT2, KANSL3, KBTBD2, KCNC1, KCNC4, KCND3, KCNJ2, KCNJ9, KCTD10, KCTD20, KCTD5, KDELR2, KDM4A, KDM7A, KHDC4, KIF13A, KIF1A, KIF1C, KIF3B, KIF5C, KIT, KITLG, KLB, KLF11,
KLF12, KLF13, KLF16, KLHDC10, KLHL5, KMT2C, KMT2D, KMT5C, KPNA1, KPNA6, KRT7, LAMC1, LAMP1, LAMTOR3, LARP1, LAS1L, LASP1, LAT2, LBH, LBR, LCLAT1, LDLR, LETM1, LFNG, LHFPL2,
LHX4, LIFR, LIMD1, LIN28B, LMBR1, LMNA, LMNB1, LMNB2, LPAR1, LPGAT1, LRP1, LRP10, LRP6, LRRC14, LRRC20, LRRC8A, LSM11, LSM12, LSS, LTN1, LUC7L3, LUZP1, LYPLA1, LYRM7, LYSMD2,
MAFG, MAGI3, MAK16, MAN1A1, MAN2A2, MAP1B, MAP2K4, MAP2K7, MAPK1, MAPK14, MAPK1IP1L, MAPRE1, MAPRE2, MARK2, MB, MBNL2, MBNL3, MBP, MCFD2, MCM10, MDM4, MECOM, MECP2, MED13L, MED24,
MEGF9, MET, METTL16, METTL9, MEX3A, MFAP3, MFF, MFRP, MFSD12, MGAT4A, MICOS10, MICU1, MID1, MIDEAS, MIDN, MIOS, MKI67, MKNK2, MKX, MLLT3, MMD, MME, MMP16, MNX1, MON1B,
MORC3, MORF4L1, MORF4L2, MPHOSPH6, MPHOSPH8, MPHOSPH9, MPZL1, MPZL2, MPZL3, MRAS, MRFAP1, MRGBP, MRPL18, MRPS25, MRPS27, MRS2, MSANTD3, MSANTD4, MSMO1, MTARC1, MTCL2, MTERF1, MTHFSD, MTMR12, MTR,
MTUS1, MXD3, MXD4, MYCL, MYCT1, MYDGF, MYLK, MYO5C, MYO9A, MYOF, MYPOP, N4BP1, NAA15, NAA40, NAA60, NABP2, NADK, NAP1L1, NAP1L4, NAPB, NAV1, NCAPG2, NCBP3, NCEH1, NCOA1,
NCOA3, NCOR2, NCR3LG1, NCS1, NDRG2, NDRG4, NDUFA10, NDUFB6, NDUFC1, NECTIN2, NEDD4, NEK6, NEMP1, NEU3, NEURL1B, NEXN, NFASC, NFAT5, NFYA, NFYB, NHLRC2, NHS, NHSL3, NIN, NKAPD1,
NLK, NMD3, NME6, NMT1, NOP16, NOS3, NPC1, NPTX1, NR2F6, NRIP1, NRSN2, NRXN1, NSD1, NT5DC3, NTN4, NUAK2, NUDCD1, NUFIP2, NUMA1, NUP133, NUP210, NUP50, OAS2, OGT, OLFM3,
OLR1, ONECUT2, ORMDL3, OSTC, OTUD3, OTX1, OXCT1, OXSR1, OXTR, P4HA1, P4HA2, PABPN1, PADI2, PAFAH1B1, PAG1, PAK2, PALM2AKAP2, PALS1, PANK3, PAPSS1, PAWR, PBRM1, PBX1, PBX3, PCGF5,
PCID2, PCMTD1, PCNX1, PCNX4, PCSK1, PCSK9, PCYOX1, PDCD1LG2, PDE4DIP, PDHX, PDPK1, PDPN, PDPR, PDS5A, PDXK, PEA15, PEBP1, PEG10, PER1, PER3, PFKFB3, PFKM, PFN2, PGAP1, PGAP2,
PGF, PGRMC1, PHAX, PHC3, PHF12, PHF13, PHF6, PHLDA1, PHLDA3, PI15, PIGN, PIGS, PIK3C2B, PIK3R1, PIKFYVE, PIM2, PIM3, PIP4K2B, PISD, PJA2, PKM, PKP4, PLAGL2, PLCG1, PLCL2,
PLCXD3, PLEKHB1, PLEKHH1, PLIN3, PLXNA1, PMEPA1, PMM2, PNISR, PNKD, POC1A, PODXL, POGK, POGZ, POLR2L, POM121, POM121C, POR, POU2F2, POU3F3, PPA1, PPARA, PPIA, PPIF, PPIP5K2, PPM1A,
PPM1B, PPM1F, PPM1L, PPP1CC, PPP1R12B, PPP1R15B, PPP1R9B, PPP2R2C, PPP2R5A, PPP3R1, PPP4R3A, PPP6R1, PPP6R3, PPT1, PPTC7, PRC1, PRDM1, PREX1, PRKAA1, PRKAA2, PRKAB2, PRKAG1, PRKCE, PRKD3, PRND,
PRNP, PRP4K, PRPF18, PRPF4, PRPS1, PRR5L, PRTG, PRXL2C, PSMB7, PSMD1, PSME4, PTEN, PTGER4, PTGR1, PTP4A1, PTP4A2, PTPN1, PTPN18, PTPN3, PTPRB, PTPRJ, PTPRU, PTS, PUM2, PURA,
PURB, PVR, PWWP3A, PYGB, PYGO2, QARS1, QSER1, QTRT2, RAB10, RAB1B, RAB22A, RAB35, RAB36, RAB3D, RAB3IP, RAC2, RALBP1, RALGDS, RANGAP1, RASA2, RASEF, RASGRP3, RASSF2, RASSF8, RAVER2,
RB1, RBBP5, RBL1, RBM12, RBM14, RBM23, RBM26, RCAN2, RCHY1, RCN1, RCN2, RCOR1, RDH10, RDX, REL, RELA, REPIN1, REPS2, RERE, RETREG1, RFC1, RFFL, RFK, RFWD3, RGL1,
RGS3, RGS4, RGS5, RHBDD1, RHBDD3, RHOBTB3, RHOF, RHOU, RIC8A, RIMKLB, RIMS4, RMP64, RND3, RNF114, RNF144A, RNF145, RNF168, RNF185, RNF213, RNF220, RNF38, RNF40, RPAP2, RPL28, RPL39,
RPLP0, RPRD1A, RPS3, RPTOR, RPUSD3, RRAGD, RREB1, RRM2B, RRN3, RRP1B, RTL10, RTL6, RTL8B, RTL8C, RTN1, RUFY3, RYBP, RYK, S1PR1, SACS, SALL2, SAR1A, SAR1B, SART3, SASH1,
SBNO1, SC5D, SCAMP2, SCAMP5, SCARB1, SCD, SCD5, SCOC, SCRN1, SCRT2, SDHAF1, SEC16A, SEC22C, SEC24C, SEC61A1, SECISBP2, SEH1L, SEL1L, SELENOI, SELENON, SEMA5A, SEMA6B, SEMA7A, SENP5, SEPHS1,
SEPTIN11, SERAC1, SERINC3, SERP1, SERPINB2, SERTAD2, SESN1, SETD4, SETD5, SETD7, SETDB1, SEZ6, SEZ6L, SF3B2, SFMBT2, SFPQ, SFT2D2, SGK1, SGMS1, SGSM2, SH3BP2, SH3BP5L, SH3PXD2A, SHISA5, SHISAL1,
SHOC2, SIGMAR1, SIK1, SIRPA, SIRT6, SKI, SLAIN2, SLC11A2, SLC1A2, SLC22A23, SLC23A2, SLC25A10, SLC25A22, SLC25A23, SLC25A24, SLC25A32, SLC26A11, SLC26A2, SLC26A6, SLC2A1, SLC2A4, SLC30A1, SLC30A4, SLC30A7, SLC31A1,
SLC35A2, SLC35A4, SLC35B4, SLC35F6, SLC36A1, SLC39A13, SLC39A14, SLC41A1, SLC44A1, SLC44A2, SLC46A1, SLC4A7, SLC5A3, SLC6A15, SLC6A9, SLC71A1, SLC71A2, SLC7A1, SLC7A2, SLC7A5, SLC9A6, SLMAP, SLU7, SMAD1, SMAD5,
SMARCA1, SMARCA5, SMC1A, SMIM3, SMPD4, SMURF2, SNAP47, SNRK, SNTB2, SNX1, SNX13, SNX27, SNX5, SOBP, SOCS1, SOCS2, SOCS4, SON, SORBS3, SORL1, SOWAHA, SOWAHC, SOX11, SOX7, SP1,
SP2, SP3, SPATA2L, SPECC1L, SPEN, SPOCK1, SPOPL, SPP1, SPSB1, SPTBN1, SRC, SRGAP1, SRPK2, SRPRB, SRSF6, SRSF7, SSH1, SSH2, SSR1, SSR2, ST3GAL2, ST6GAL1, ST6GALNAC6, STARD13, STARD7,
STAT2, STAT3, STEAP3, STK35, STK38, STK38L, STK4, STK40, STOM, STON1, STRBP, STT3A, STUB1, STX16, STX1A, STX3, STX6, SUDS3, SUN2, SURF4, SUZ12, SV2A, SVIL, SVIP, SYNGR3,
SYNJ2BP, SYNM, SYNPO, SYP, SZT2, TACC1, TACO1, TADA1, TADA2A, TAF11, TAF1D, TAF5L, TAF8, TAOK1, TAPT1, TARDBP, TARS1, TASOR, TBC1D10B, TBC1D13, TBC1D14, TBC1D16, TBC1D22B, TBC1D24, TBL1XR1,
TBXA2R, TCAF1, TCEAL8, TCEANC2, TCERG1, TCF3, TCP1, TCP11L1, TCTN3, TDP2, TEAD1, TECPR2, TENT5A, TEX261, TFAM, TFCP2, TFDP1, TFF3, TFPI, TGFBR2, TGFBR3, TGOLN2, TGS1, THBS1, THOC5,
THOP1, THRB, THY1, TICRR, TIMCC, TIMM23, TIMP2, TJAP1, TM2D3, TMBIM1, TMBIM6, TMCC1, TMED9, TMEM106C, TMEM123, TMEM143, TMEM177, TMEM209, TMEM242, TMEM245, TMEM268, TMEM33, TMEM38B, TMEM41A, TMEM41B,
TMEM97, TMOD2, TMOD3, TMPO, TMPPE, TNFRSF10B, TNFRSF11B, TNFRSF1A, TNKS, TNKS2, TNPO1, TNPO2, TNRC6A, TNRC6B, TNRC6C, TNS3, TOB2, TOMM20, TOMM70, TOR1B, TP53, TP53INP1, TP53INP2, TPD52, TPGS2,
TPM4, TPRG1L, TRAM2, TRAPPC10, TRIB1, TRIM25, TRIM33, TRIM37, TRIM59, TRIOBP, TRNP1, TSC1, TSC22D4, TSKU, TSNAX, TSPAN13, TSPAN14, TSPAN3, TSPAN5, TSPYL1, TSR1, TSR2, TTC5, TTF1, TTLL7,
TTPAL, TUB, TUBB4A, TUBB6, TUBD1, TULP4, TWSG1, TXNDC12, TXNDC5, TXNDC9, TXNL4B, UACA, UAP1L1, UBA6, UBE2C, UBE2D2, UBE2G2, UBE2L3, UBE2N, UBE4A, UBFD1, UBN1, UBP1, UBQLN1, UBQLN4,
UBR7, UBTD2, UBXN4, UFC1, UFM1, UGGT1, ULK1, UMPS, UNC119B, UNC13A, UNC13B, UNKL, UQCR11, UQCRQ, USF3, USP13, USP16, USP22, USP25, USP31, USP36, USP47, USP54, UTP15, UTP25,
VAPB, VAT1, VCP, VGLL3, VMA21, VPS26B, VPS26C, VPS33A, VPS54, VTI1A, VTI1B, WARS1, WASHC4, WBP11, WBP1L, WBP2, WDFY3, WDR1, WDR26, WDR33, WDR48, WDTC1, WFS1, WIPF2, WIZ,
WRAP73, WSB1, XIAP, YAP1, YKT6, YOD1, YTHDF3, YWHAG, YWHAH, YWHAZ, YY1, ZBTB24, ZBTB33, ZBTB34, ZBTB6, ZC3H15, ZC3HAV1, ZCCHC14, ZCCHC2, ZCCHC24, ZDHHC18, ZDHHC3, ZDHHC6, ZER1, ZFP36L1,
ZFP36L2, ZFP91, ZFYVE26, ZMIZ1, ZMYM4, ZMYND11, ZNF12, ZNF177, ZNF200, ZNF207, ZNF212, ZNF24, ZNF263, ZNF275, ZNF276, ZNF282, ZNF317, ZNF362, ZNF441, ZNF445, ZNF460, ZNF503, ZNF507, ZNF512, ZNF516,
ZNF518A, ZNF559-ZNF177, ZNF584, ZNF627, ZNF644, ZNF664, ZNF689, ZNF704, ZNF772, ZNF775, ZNF783, ZNF827, ZNRF2, ZRANB2, ZSCAN12, ZXDA, ZXDB, ZXDC, ZYG11B

microRNA: hsa-miR-525-5p
